# Palatine myxoma

Organism: Homo sapiens
Source: Human Phenotype Ontology gene annotations

A myxoma (A benign tumor composed of myxomatous tissue composed of loosely-arranged spindle, polygonal, and stellate cells) localized to the palate. Clinically, such tumors may present as a sessile nodule on the hard palate.

Genes with this phenotype in their diseases (1):
- PRKAR1A (protein kinase cAMP-dependent type I regulatory subunit alpha): Carney complex, type 1 (OMIM:160980, 1/1)

Identifier: HP:0034941
Parent terms: is a Palate neoplasm
